pulmonary tuberculosis
Mus musculus, Rat Genome Database disease ontology annotations

A tuberculosis that is a contagious disease located in lungs. The infection has symptom fever, has symptom cough, has symptom difficulty in breathing, has symptom inflammatory infiltrations, has symptom formation of tubercles, has symptom caseation, has symptom pleural effusion, and has symptom fibrosis.

Identifier: DOID:2957
Synonyms: Pulmonary Consumption; pulmonary consumptions; Pulmonary Phthises; Pulmonary Phthisis; pulmonary tuberculoses
Parent terms: is a tuberculosis; is a lung disease; is a Respiratory Tract Infections
Child terms with annotated genes: Silicotuberculosis (1)
Evidence codes: IDA direct assay; IEP expression pattern; IMP mutant phenotype; ISO sequence orthology

Genes annotated directly (104):
- Ptpn22 (protein tyrosine phosphatase, non-receptor type 22 (lymphoid)): ISO PMID:19563523
- Ido1 (indoleamine 2,3-dioxygenase 1): treatment, ISO PMID:32369456
- Crp (C-reactive protein, pentraxin-related): ISO PMID:21197091 | severity, ISO PMID:21219690
- Egfr (epidermal growth factor receptor): disease progression, ISO PMID:22173705; ISO PMID:29621876
- Cd14 (CD14 antigen): ISO PMID:18008256 | susceptibility, ISO PMID:18008256
- Cxcl2 (C-X-C motif chemokine ligand 2): disease progression, IEP PMID:20454613
- Ddit3 (DNA-damage inducible transcript 3): ISO PMID:20856677
- Ccl1 (C-C motif chemokine ligand 1): IEP PMID:18703681 | susceptibility, ISO PMID:19057661
- Cyp27b1 (cytochrome P450, family 27, subfamily b, polypeptide 1): sexual dimorphism, ISO PMID:38876405 | susceptibility, ISO PMID:38876405
- Mmp3 (matrix metallopeptidase 3): ISO from CTD PMID:24890593
- Gbp5 (guanylate binding protein 5): ISO PMID:26025597
- Pdcd1 (programmed cell death 1): ISO PMID:23661793 | treatment, ISO PMID:23661793
- Cxcl15 (C-X-C motif chemokine ligand 15): ISO PMID:16001981 | exacerbates, ISO PMID:27434276
- Ccl2 (C-C motif chemokine ligand 2): ISO from CTD PMID:16352737 | susceptibility, ISO PMID:20111728
- Il18 (interleukin 18): ISO PMID:15955140
- Asap1 (ArfGAP with SH3 domain, ankyrin repeat and PH domain1): ISO from CTD PMID:25774636
- Batf2 (basic leucine zipper transcription factor, ATF-like 2): disease progression, ISO PMID:29764370
- Il27ra (interleukin 27 receptor, alpha): IMP PMID:15749890
- Il23r (interleukin 23 receptor): ISO PMID:36483566
- Il1rn (interleukin 1 receptor antagonist): ISO PMID:10543265; ISO PMID:14619382 | severity, ISO PMID:10631206
- Ccl19 (C-C motif chemokine ligand 19): IEP PMID:19933855
- Mir30a (microRNA 30a): disease progression, ISO PMID:25866116
- Irf1 (interferon regulatory factor 1): IMP PMID:11083808
- Cd1d1 (CD1d1 antigen): susceptibility, ISO PMID:30972222
- C3 (complement component 3): ISO PMID:19472039
- Il6 (interleukin 6): ISO PMID:20624776
- Akt1 (Akt serine/threonine kinase 1): susceptibility, ISO PMID:20141546
- Cd209d (CD209d antigen): susceptibility, ISO PMID:19126442
- Alox5 (arachidonate 5-lipoxygenase): susceptibility, ISO PMID:18174194
- Nod2 (nucleotide-binding oligomerization domain containing 2): susceptibility, ISO PMID:18419343
- Vdr (vitamin D (1,25-dihydroxyvitamin D3) receptor): ISO PMID:15295697; ISO PMID:18231846; ISO PMID:38398882 | sexual dimorphism, ISO PMID:38706548 | susceptibility, ISO PMID:17236578; ISO PMID:18397302; ISO PMID:20231985; 1 more
- Gzma (granzyme A): ISO PMID:26025597
- Il1a (interleukin 1 alpha): IEP PMID:9176116
- Il1rl1 (interleukin 1 receptor-like 1): IMP PMID:28128217
- Il4 (interleukin 4): severity, IEP PMID:20832364
- Atf3 (activating transcription factor 3): ISO PMID:20856677
- Ptgdr2 (prostaglandin D2 receptor 2): ISO PMID:37460564
- Irak1 (interleukin-1 receptor-associated kinase 1): ISO PMID:26043172 | sexual dimorphism, ISO PMID:26043172
- Cd274 (CD274 antigen): ISO PMID:23661793
- Ifngr2 (interferon gamma receptor 2): onset, ISO PMID:22057826
- Gstt1 (glutathione S-transferase, theta 1): susceptibility, ISO PMID:20297661
- Ccl5 (C-C motif chemokine ligand 5): ISO PMID:15128813 | susceptibility, ISO PMID:19335954
- Mmp7 (matrix metallopeptidase 7): ISO from CTD PMID:24890593
- Foxp3 (forkhead box P3): susceptibility, ISO PMID:29020928
- Mbl2 (mannose-binding lectin (protein C) 2): ISO PMID:19199550
- Ifngr1 (interferon gamma receptor 1): ISO PMID:17392024 | susceptibility, ISO PMID:19575238
- Pdcd1lg2 (programmed cell death 1 ligand 2): ISO PMID:23661793
- Tap2 (transporter 2, ATP-binding cassette, sub-family B (MDR/TAP)): susceptibility, ISO PMID:9062973
- Nos2 (nitric oxide synthase 2, inducible): ISO PMID:19575238; ISO PMID:39046034 | susceptibility, ISO PMID:19575238
- Tlr4 (toll-like receptor 4): ISO PMID:18008256 | severity, ISO PMID:20403143 | susceptibility, ISO PMID:19575238; ISO PMID:25928077; ISO PMID:37051380
- Il23a (interleukin 23, alpha subunit p19): IEP PMID:11801672; IEP PMID:21156751; IMP PMID:16002675; 1 more
- Il12rb1 (interleukin 12 receptor, beta 1): ISO PMID:15243935
- Nfkbia (nuclear factor of kappa light polypeptide gene enhancer in B cells inhibitor, alpha): ISO PMID:9379002
- Il13 (interleukin 13): ISO PMID:10608794
- Il1b (interleukin 1 beta): severity, ISO PMID:10543265; ISO PMID:10631206 | susceptibility, ISO PMID:16634865
- Sftpa1 (surfactant associated protein A1): susceptibility, ISO PMID:12476938; ISO PMID:16292672
- Cd86 (CD86 antigen): ISO PMID:17713660
- Mmp8 (matrix metallopeptidase 8): ISO from CTD PMID:24890593
- Il27 (interleukin 27): ISO PMID:30948177 | exacerbates, ISO PMID:31949807
- Ada (adenosine deaminase): ISO PMID:12194640; ISO PMID:19460251; ISO PMID:2212911
- Ifng (interferon gamma): susceptibility, ISO PMID:39260130
- Nat2 (N-acetyltransferase 2 (arylamine N-acetyltransferase)): susceptibility, ISO PMID:20297661
- Fcgr1 (Fc receptor, IgG, high affinity I): ISO PMID:26025597; ISO PMID:30970080 | disease progression, ISO PMID:29764370
- Lcn2 (lipocalin 2): disease progression, IMP PMID:30534124 | exacerbates, IMP PMID:19050270
- Havcr2 (hepatitis A virus cellular receptor 2): ISO PMID:21382414
- Cd163 (CD163 antigen): ISO PMID:27685837 | exacerbates, ISO PMID:27684274
- Cxcl5 (C-X-C motif chemokine ligand 5): susceptibility, IEP PMID:16790804
- Il15 (interleukin 15): ISO PMID:11742275
- Mmp9 (matrix metallopeptidase 9): IMP PMID:16982845
- Chit1 (chitinase 1): ISO PMID:22956876 | treatment, ISO PMID:22563552
- Tnf (tumor necrosis factor): IEP PMID:9176116 | disease progression, ISO PMID:18212516 | susceptibility, ISO PMID:20650298
- Gbe1 (1,4-alpha-glucan branching enzyme 1): ISO PMID:28355295
- Slc11a1 (solute carrier family 11 (proton-coupled divalent metal ion transporters), member 1): ISO PMID:21169917 | susceptibility, ISO PMID:24024195
- Cxcl10 (C-X-C motif chemokine ligand 10): treatment, ISO PMID:29843631
- Mif (macrophage migration inhibitory factor (glycosylation-inhibiting factor)): susceptibility, ISO PMID:20439102
- Il6ra (interleukin 6 receptor, alpha): ISO PMID:20019339
- Adipoq (adiponectin, C1Q and collagen domain containing): ISO PMID:22022605
- Ccr5 (C-C motif chemokine receptor 5): ISO PMID:16379602
- Itih4 (inter alpha-trypsin inhibitor, heavy chain 4): ISO PMID:29636444
- Tlr9 (toll-like receptor 9): ISO PMID:19771452 | sexual dimorphism, ISO PMID:30529560 | susceptibility, ISO PMID:37051380
- H2-Ab1 (histocompatibility 2, class II antigen A, beta 1): ISO PMID:28612994 | disease progression, ISO PMID:19230186 | susceptibility, ISO PMID:24024195
- Plaur (plasminogen activator, urokinase receptor): severity, ISO PMID:18359089
- Lta (lymphotoxin A): susceptibility, ISO PMID:20180006
- Il17a (interleukin 17A): ISO PMID:26345782 | treatment, ISO PMID:36483566
- Il33 (interleukin 33): IDA PMID:28128217
- Ereg (epiregulin): susceptibility, ISO PMID:30634928
- H2-Eb1 (histocompatibility 2, class II antigen E beta): ISO PMID:28612994 | susceptibility, ISO PMID:24024195
- Ccr2 (C-C motif chemokine receptor 2): disease progression, IMP PMID:11438742
- Il17f (interleukin 17F): ISO PMID:23219503; ISO PMID:26045845; ISO PMID:26345782 | treatment, ISO PMID:36483566
- Trem1 (triggering receptor expressed on myeloid cells 1): disease progression, ISO PMID:29844416
- Marco (macrophage receptor with collagenous structure): susceptibility, ISO PMID:23617307; ISO PMID:27853145; ISO PMID:28693442
- Il4ra (interleukin 4 receptor, alpha): ISO PMID:21251883
- Jun (Jun proto-oncogene, AP-1 transcription factor subunit): ISO PMID:19737230
- Gstm1 (glutathione S-transferase, mu 1): susceptibility, ISO PMID:20297661
- Tlr6 (toll-like receptor 6): susceptibility, ISO PMID:37051380
- Cd40lg (CD40 ligand): sexual dimorphism, ISO PMID:26043172
- Cd209b (CD209b antigen): IMP PMID:17224292; IMP PMID:19770268 | susceptibility, ISO PMID:24874302
- Dusp14 (dual specificity phosphatase 14): onset, ISO PMID:26938665
- Abcb1a (ATP-binding cassette, sub-family B member 1A): treatment, ISO PMID:26067842
- Tlr2 (toll-like receptor 2): ISO PMID:19552525; ISO PMID:20113509; ISO PMID:38706548 | onset, ISO PMID:30529560 | susceptibility, ISO PMID:19723394; ISO PMID:20298136; ISO PMID:25928077; 1 more
- Tlr1 (toll-like receptor 1): ISO PMID:16493059 | susceptibility, ISO PMID:37051380
- Cd36 (CD36 molecule): susceptibility, ISO PMID:28693442
- Tlr8 (toll-like receptor 8): ISO PMID:25572425; ISO PMID:38398882 | sexual dimorphism, ISO PMID:18927625; ISO PMID:21846947; ISO PMID:26043172; 2 more | susceptibility, ISO PMID:25928077; ISO PMID:37051380; ISO PMID:39260130
- Tap1 (transporter 1, ATP-binding cassette, sub-family B (MDR/TAP)): ISO PMID:21843574

Shown not to apply (6):
- Cyba (cytochrome b-245, alpha polypeptide): no association, ISO PMID:16608528
- Cyp27b1 : no association, ISO PMID:33882819
- Ifngr2 : no association, ISO PMID:25815589
- Il12rb1 : no association, ISO PMID:17392024
- Il17a : no association, ISO PMID:26045845; ISO PMID:34958532
- Il17f : no association, ISO PMID:23219503; ISO PMID:26045845; ISO PMID:34958532

Further genes annotated to more specific terms (1):
- Sting1 (stimulator of interferon response cGAMP interactor 1)
